Organism: Xenopus laevis
Source: Gene Ontology annotations
Aspect: biological process
Evidence codes: ISS sequence or structural similarity

Genes annotated directly (1):
- ybx1.L (Y-box binding protein 1 L homeolog): acts upstream of or within, ISS

GO term: miRNA transport
The directed movement of microRNA (miRNA) into, out of or within a cell, or between cells, or within a multicellular organism by means of some agent such as a transporter or pore.
Identifier: GO:1990428
Synonyms: microRNA transport
Parent terms: is a RNA transport
